# Hyperglutamatemia

Organism: Homo sapiens
Source: Human Phenotype Ontology gene annotations

Concentration of glutamate in the blood circulation above the upper limit of normal.

Genes with this phenotype in their diseases (3):
- NAGS (N-acetylglutamate synthase): hyperammonemia due to N-acetylglutamate synthase deficiency (OMIM:237310, 2/2)
- ATP5F1A (ATP synthase F1 subunit alpha): mitochondrial complex V (ATP synthase) deficiency, nuclear type 4A (OMIM:620358, 2/3)
- MDH1 (malate dehydrogenase 1): developmental and epileptic encephalopathy, 88 (OMIM:618959)

Identifier: HP:0500149
Synonyms: High blood glutamate levels; Increased blood glutamate concentration; Increased level of L-glutamic acid in blood
Parent terms: is a Abnormal circulating glutamate concentration
